# N-acetylglucosamine metabolic process

Organism: Bos taurus
Source: Gene Ontology annotations
Aspect: biological process
Evidence codes: IBA biological aspect of ancestor; IEA electronic annotation

The chemical reactions and pathways involving N-acetylglucosamine. The D isomer is a common structural unit of glycoproteins in plants, bacteria and animals; it is often the terminal sugar of an oligosaccharide group of a glycoprotein.

Genes annotated directly (3):
- CHST2 (carbohydrate sulfotransferase 2): involved in, IBA; IEA
- CHST3 (carbohydrate sulfotransferase 3): involved in, IBA
- CHST7 (carbohydrate sulfotransferase 7): involved in, IBA

Genes annotated directly: involved in, IEA (6):
- NAGK (N-acetylglucosamine kinase)
- AMDHD2 (amidohydrolase domain containing 2)
- EXTL2 (exostosin like glycosyltransferase 2)
- GNPDA1 (glucosamine-6-phosphate deaminase 1)
- OGA (O-GlcNAcase)
- GNPDA2 (glucosamine-6-phosphate deaminase 2)

Identifier: GO:0006044
Synonyms: N-acetylglucosamine metabolism
Parent terms: is a amino sugar metabolic process
Child terms with annotated genes: N-acetylglucosamine catabolic process (3)
